GO term: O-palmitoyltransferase activity
Species: Sus scrofa
Database: Gene Ontology annotations
Description: Catalysis of the transfer of a palmitoyl group to an oxygen atom on the acceptor molecule.
Identifier: GO:0016416
Parent terms: is a palmitoyltransferase activity
Child terms with annotated genes: carnitine O-palmitoyltransferase activity (3)
Aspect: molecular function
Evidence codes: IEA electronic annotation

Genes annotated directly (1):
- LRAT (lecithin retinol acyltransferase): enables, IEA

Further genes annotated to more specific terms (3):
- CPT2 (carnitine palmitoyltransferase 2)
- CPT1A (carnitine palmitoyltransferase 1A)
- CPT1B (carnitine palmitoyltransferase 1B)
